# larval VNC-innervating Hugin neuron

Organism: Drosophila melanogaster
Source: Alliance of Genome Resources curated wild-type expression

Larval neuron that expresses Hugin (FBgn0028374) and that projects to the ventral nerve cord (Bader et al., 2007). This neuron has a long projection traveling down contralaterally along the lateral neuropil border of the ventral nerve cord. Three or four shorter fibers project on either side of the midline. Two fibers project anteriorly and pass along either side of the esophagus foramen, terminating at the medial end of the protocerebrum. There are two of these neurons per hemisphere and they form reciprocal ipsilateral connections among themselves (Schlegel et al., 2016). Much of their synaptic input is from sensory neurons (Schlegel et al., 2016).

Genes expressed here (2):
- ChAT (Choline acetyltransferase): (third instar larval stage, in situ reporter) PMID:27845623; (third instar larval stage, immunohistochemistry) PMID:27845623
- Hug (Hugin): (larval stage, in situ reporter) PMID:16122349; (third instar larval stage, RNA in situ) PMID:17436293; 1 more

Identifier: FBbt:00110923
Synonyms: hugin-VNC; larval hugin cell of the ventral nerve cord; larval Hugin neuron of the ventral nerve cord; larval ventral nerve cord-innervating Hugin neuron
Parent terms: is a larval Hugin neuron; part of larval central nervous system
